# Encephalitis, Herpes Simplex

Organism: Homo sapiens
Source: Comparative Toxicogenomics Database

Marker or mechanism genes (5):
- IRF3 (interferon regulatory factor 3): OMIM 616532
- TICAM1 (TIR domain containing adaptor molecule 1): OMIM 614850
- TLR3 (toll like receptor 3): OMIM 613002
- TRAF3 (TNF receptor associated factor 3): OMIM 614849
- UNC93B1 (unc-93B1 regulator of TLR signaling): OMIM 610551

Identifier: MESH:D020803
